Organism: Xenopus laevis
Source: Alliance of Genome Resources disease annotations
Evidence codes: IEA electronic annotation

Associated genes (6):
- nf2.L (NF2, moesin-ezrin-radixin like (MERLIN) tumor suppressor L homeolog): implicated via orthology, IEA based on NF2 (Hsa)
- nf2.S (NF2, moesin-ezrin-radixin like (MERLIN) tumor suppressor S homeolog): implicated via orthology, IEA based on NF2 (Hsa)
- smarcb1.L (SWI/SNF related BAF chromatin remodeling complex subunit B1 L homeolog): implicated via orthology, IEA based on SMARCB1 (Hsa)
- smarcb1.S (SWI/SNF related BAF chromatin remodeling complex subunit B1 S homeolog): implicated via orthology, IEA based on SMARCB1 (Hsa)
- vegfa.L (vascular endothelial growth factor A L homeolog): implicated via orthology, IEA based on VEGFA (Hsa)
- vegfa.S (vascular endothelial growth factor A S homeolog): implicated via orthology, IEA based on VEGFA (Hsa)

Disease: vestibular schwannomatosis
A schwannomatosis characterized by bilateral vestibular schwannomas or a combination of unilateral vestibular schwannomas, non-vestibular schwannomas, meningiomas, ependymomas, and specific eye abnormalities that has material basis in heterozygous mutation in the NF2 gene on chromosome 22q12.2. Eye abnormalities include juvenile subcapsular or cortical cataract, epiretinal membrane in a person less than 40 years old, and retinal hamartoma. This disease has been revised by international consensus. It was previously referred to as neurofibromatosis 2.
Identifier: DOID:0111252
Synonyms: ACN; acoustic neurofibromatosis; BANF; Bilateral Acoustic Neurinoma; bilateral acoustic neurinomas; bilateral acoustic neurofibromatoses
Parent terms: is a acoustic neuroma; is a schwannomatosis
